# tuberous sclerosis

Organism: Mus musculus
Source: Rat Genome Database disease ontology annotations
Evidence codes: IAGP association of genotype and phenotype; IMP mutant phenotype; ISO sequence orthology

A hamartoma syndrome that is characterized by the growth of numerous noncancerous tumors in many parts of the body.

Genes annotated directly (9):
- Bmp4 (bone morphogenetic protein 4): ISO PMID:22752548
- Eif4ebp1 (eukaryotic translation initiation factor 4E binding protein 1): treatment, ISO PMID:12384518
- Flna (filamin, alpha): ISO PMID:25277454
- Ifng (interferon gamma): ISO from CTD PMID:16845661
- Mmp9 (matrix metallopeptidase 9): ISO PMID:22459050
- Robo3 (roundabout guidance receptor 3): ISO from ClinVar
- Tgfbr2 (transforming growth factor, beta receptor II): ISO from ClinVar PMID:25741868
- Tsc1 (TSC complex subunit 1): IAGP from MouseDO; IMP PMID:21403402; ISO from ClinVar PMID:00224510; 5 more | susceptibility, ISO PMID:9242607
- Tsc2 (TSC complex subunit 2): IAGP from MouseDO; ISO from ClinVar PMID:10069705; ISO from ClinVar PMID:10090883; 6 more

Further genes annotated to more specific terms (2):
Pi4ka, Vhl

Identifier: DOID:13515
Synonyms: adenoma sebaceum; Bourneville's Disease; Bourneville's Syndrome; Bourneville disease; Bourneville phacomatosis; Bourneville phakomatosis
Parent terms: is a autosomal dominant disease; is a hamartoma syndrome; is a Multiple Primary Neoplasms; is a Nervous System Heredodegenerative Disorders; is a Neurocutaneous Syndromes; is a Malformations of Cortical Development, Group I; is a Hereditary Neoplastic Syndromes
Child terms with annotated genes: tuberous sclerosis 1 (3); tuberous sclerosis 2 (3)
